ZGLP1 (zinc finger GATA like protein 1)
Homo sapiens, ChEA3 tissue library, brain

Content: genes co-expressed with the factor in samples of this tissue

Co-expressed genes (300):
GS1-259H13.7, RP11-98D18.7, CICP9, FCF1P7, RP11-153M3.1, PANX3, RP11-552E4.3, KIF17, WDR5B, RCAN3, MTCO2P19, CPT1B, PM20D1, RP11-1149M3.2, AUTS2, MYT1L, AK8, RPL23AP6, BAK1P1, TK1, AC118758.1, RP11-351I21.6, MTND6P7, ALMS1P1, LRRTM1,
RP1-131F15.2, RP11-23F23.3, MKRN1, MCM5, AL356053.1, RP13-492C18.2, RP11-390F4.2, ZBTB18, INHBC, KLF2P3, RANGAP1, RP11-640N20.6, CTC-325H20.7, UQCRC1, INKA1, CTB-23I7.3, ABCF3, MYO15B, RP11-195B21.3, ERVV-1, BYSL, RP11-147I3.1, AQP3, FNTB, PRPF40B,
MYO5B, HIPK4, SCB-64M4.1, ATP6V1G1P3, ABCA9, C1orf74, PDZPH1P, AL358852.1, TNS2, AC009237.10, GRHL1, TXNDC9, RSRP1, ACTG1P4, AC009963.5, GBX1, AF146191.1, PRKAG3, RARRES2P4, RP11-551G24.3, RP11-532L16.1, LCE6A, OR4A7P, OR8H2, RP11-536C10.20,
YRDCP3, ANKRD36, RP1-152L7.8, AC026369.1, TEX44, BORCS8-MEF2B, GTF3C5, OSBPL7, LINC00265-2P, WWC1, RP11-115A15.2, TFIP11, MYZAP, RAB6C-AS1, KRT8P9, APOBEC2, CTRC, LUC7L3, AC092580.1, COQ9, RTEL1, GAPDHP31, AC244489.1, VN2R19P, RP11-646I19.1,
SLC22A1, SHISA7, SLA, RFT1, RPL23AP66, IFT46, CENPVL1, RP11-141O19.1, NOX5, ELMOD3, PARP11, VPS26B, REXO1L3P, TNFRSF25, HLA-DPB1, ANKRD20A2P, CDK5R1, DNAAF5, SOHLH1, ZBTB7A, FBH1, OR4A14P, GAS2L1P2, TRPC6, ASIC3,
E2F1, NXNL1, LDHC, PZP, SH2D1A, CH17-5A7.1, NEUROD2, KNTC1, ZFPM2, CORO7, LAT, AL138479.3, CELF5, GTF2IRD1, SIGLEC16, PIANP, CPSF1, MNAT1, DDX11, CTD-3092A11.1, DTX3, FAM20C, CHKB-CPT1B, NARF, ZNF300P1,
PATL2, ACOT7, HMGCL, HCG22, AOC3, DDX24, SAP25, NPIPA8, FMC1-LUC7L2, SLC23A3, FGF9, KIF4CP, THSD4, TSEN54, SCUBE1, CLCNKB, PDE4C, CKB, RP11-244F12.1, AC008069.2, GS1-124K5.12, SH2B1, KRT17P1, KLHL20, CH17-13I23.2,
GGTLC2, RP4-635E18.9, DUX4L17, PNISR, ACOT11, RP11-1212A22.4, CTC-398G3.1, OR4N1P, AURKAIP1, PGBD4P8, NXPE4, GALE, DCUN1D5, OR3A5P, MTCYBP11, CCNL2, RP11-560L11.1, RP11-629P16.1, ANKS3, C9orf78, REXO1L8P, RPSA2, RP11-102M11.1, KRT18P44, UGT1A10,
ANKLE2, MBTPS1, CEP170P1, TRIM53AP, GSDMD, DPP7, RNF112, RP11-12M9.3, PSMG3, RPL26P34, RP11-536C10.3, SELENOO, DHRS9, CTB-180A7.8, PCDHB18P, GTF2F1, CYP46A1, DISP2, PGS1, AGAP9, DUXA, TUBA5P, GRM8, AC005014.5, RBM25,
TTLL3, HNRNPA1P15, IZUMO4, AP1G2, PRR13P2, ZNF518A, KMT5C, MPP3, PIP5KL1, RPL30P2, AP000647.3, RP11-548H18.2, EVL, ANAPC15, RP11-680E19.2, OFD1, NF1P2, ATOH7, CARMIL2, PRSS44P, TRAV1-2, RPS12P28, PLAGL1, COX7A1, SAFB2,
FMO3, CEP290, DDX59, GALR1, RP11-1223D19.1, CACNG8, IFT70A, SAMD5, TRIM16L, GLI4, ESPN, RAB26, OR7E55P, BDKRB1, RNPC3, GINS4, POGZ, LURAP1L, RASA4, CEP95, RUNX1T1, RAD50, RPL21P132, GARIN3, AC138969.4,
IQCE, RP5-877J2.1, CORO6, KPNB1, MROH1, EXD2, ARHGEF1, ACKR3, C8orf74, ZNF471, SRGAP3, POLR2J3, AC093838.4, CEP89, RP11-345K9.3, SPTLC3, ARGLU1, NLRP2B, HCN3, DCHS1, ACOT4, MPV17L, CTF1, MAGED1, EXOC3
